# CGGCAAC

Organism: Mus musculus
Source: miEAA, miRBase Seed family mature

microRNAs (1):
mmu-miR-196a-2-3p
